KLHL7-related Bohring-Opitz-like and Crisponi/Cold-induced sweating-like overlap syndrome
Homo sapiens, Orphanet rare diseases and associated genes

A rare genetic, multiple congenital anomalies syndrome characterized by the overlap of several typical clinical features of Bohring-Opitz syndrome and of Crisponi Syndrome/cold-induced sweating syndrome.

Identifier: ORPHA:603684
Parent terms: is a Multiple congenital anomalies/dysmorphic syndrome-intellectual disability; is a Cold-induced sweating syndrome-hyperthermia spectrum; is a Genetic multiple congenital anomalies/dysmorphic syndrome-intellectual disability; is a Recessive KLHL7-related disorder; is a Rare disorder with progressive generalized retinal disorder as a major feature

Associated genes (1):
- KLHL7 (kelch like family member 7): disease-causing germline mutation(s), PMID:29074562
